Organism: Homo sapiens
Source: Gene Ontology annotations
Aspect: biological process
Evidence codes: IBA biological aspect of ancestor; IEA electronic annotation; TAS traceable author statement

Genes annotated directly (4):
- GCAT (glycine C-acetyltransferase): involved in, IEA
- RIDA (reactive intermediate imine deaminase A): involved in, TAS
- SDS (serine dehydratase): involved in, IBA
- SDSL (serine dehydratase like): involved in, IBA

GO term: L-threonine catabolic process
The chemical reactions and pathways resulting in the breakdown of L-threonine.
Identifier: GO:0006567
Synonyms: threonine breakdown; threonine catabolism; threonine degradation
Parent terms: is a L-threonine metabolic process; is a amino acid catabolic process; is a proteinogenic amino acid catabolic process
